Gene list: PMC10411465__F3
Species: Homo sapiens
Database: Harmonizome dataset PFOCR Pathway Figure Associations 2024
Description: Major amino acid metabolic pathway involves AAD (Pathway Figure Optical Character Recognition, )
Study: PMC10411465
Link: https://pfocr.wikipathways.org/figures/PMC10411465__F3.html
Set type: pathway
Association: protein-pathway associations extracted from figures in published literature
Measurement: association by literature curation

Genes (7):
CD4, ME3, MMP2, PRMT1, SIRT1, ARG2, MMP9
